# CX3C chemokine receptor binding

Organism: Homo sapiens
Source: Gene Ontology annotations
Aspect: molecular function
Evidence codes: IDA direct assay; IEA electronic annotation; NAS non-traceable author statement; TAS traceable author statement

Binding to a CX3C chemokine receptor.

Genes annotated directly (3):
- CCL26 (C-C motif chemokine ligand 26): enables, IDA (positively regulates cell chemotaxis; has input CX3CR1) PMID:20974991
- CX3CL1 (C-X3-C motif chemokine ligand 1): enables, IDA (occurs in astrocyte; occurs in cell surface) PMID:10415068; NAS (has input CX3CR1) PMID:20018408; IDA PMID:23125415; TAS PMID:24352739; 1 more
- CX3CR1 (C-X3-C motif chemokine receptor 1): enables, IDA PMID:9782118

Identifier: GO:0031737
Synonyms: fractalkine receptor binding
Parent terms: is a chemokine receptor binding
